Congenital non-communicating hydrocephalus
Homo sapiens, Orphanet rare diseases and associated genes

Identifier: ORPHA:269510
Parent terms: is a Congenital hydrocephalus

Associated genes (2):
- CCDC88C (coiled-coil and HOOK domain protein 88C): disease-causing germline mutation(s), PMID:21031079 PMID:23042809
- WDR81 (WD repeat domain 81): disease-causing germline mutation(s), PMID:28556411
